# response to acidic pH

Organism: Macaca mulatta
Source: Gene Ontology annotations
Aspect: biological process
Evidence codes: IEA electronic annotation

Any process that results in a change in state or activity of a cell or an organism (in terms of movement, secretion, enzyme production, gene expression, etc.) as a result of a pH stimulus with pH < 7. pH is a measure of the acidity or basicity of an aqueous solution.

Genes annotated directly: involved in, IEA (7):
- GPR151 (G protein-coupled receptor 151)
- LGMN (legumain)
- SLC9A1 (solute carrier family 9 member A1)
- GPR65 (G protein-coupled receptor 65)
- GPR31 (G protein-coupled receptor 31)
- CTSS (cathepsin S)
- GPR4 (G protein-coupled receptor 4)

Further genes annotated to more specific terms (13):
RAB11B, KCNK4, PKD2L1, SCNN1G, LOC694289, GNAQ, SCNN1A, KCNK3, GPR68, SCNN1B, TRPV1, SCNN1D, KCNK9

Identifier: GO:0010447
Parent terms: is a response to pH
Child terms with annotated genes: cellular response to acidic pH (16)
